Organism: Mus musculus
Source: miEAA, GO Annotations indirect mature

microRNAs (1):
- mmu-miR-340-5p

microRNA set: 3-methylcrotonyl-CoA carboxylase complex, mitochondrial (GO:0002169)
